TFDP3 (transcription factor Dp family member 3)
Homo sapiens, ChEA3 tissue library, lymphatic

Content: genes co-expressed with the factor in samples of this tissue

Co-expressed genes (300):
OR10G4 TBX22 LCN9 GUCY2F OR4A16 RTL9 OR1S1 KRTAP9-2 HNRNPCL3 PASD1 MBD3L3 OR4S1 OR6K6 OR4S2 UMOD OR2F2 OR2F1 OR4F8P OR2A2 OR10A7 SSX8P OR5T2 ELSPBP1 OR4C16 GPR50
OR2T4 GAGE2E OR51T1 LYZL2 CT45A7 OR4F17 OR1N2 SATL1 SAGE1 OPN1MW OR51A4 OR2T6 OR2G2 SPANXN5 TGM7 NXF5 GOLGA6D OR4X2 PRAMEF2 OR51L1 GPRC6A NXF2B OR1J2 XAGE1B REG4
FRG2EP OR5AR1 OR4F15 KRT39 SUN5 OR5K4 CT47A12 DCAF8L1 OR9I1 NPSR1 CSH2 FBN3 OR4K17 ADGRG4 OR2M4 SPPL2C BPIFC SSX19P LGALS13 OR5B3 WFDC10A OR1I1 OR5T1 SSX2 OR5H1
OR10A3 PRAMEF25 OTOGL OR52L1 C1orf94 ITIH6 CSHL1 OR2A14 OR10H3 OR5L1 OR10H4 OR2M7 KRTAP20-1 CLCNKB CYP2A13 ARSH OR51G1 KRTAP6-1 DSG4 OR1A1 DEFB128 OR2T7 PRAMEF20 ATP4A OR7C2
SLC6A19 DEFB121 SLC6A18 SSX4 SSX4B OR5T3 OR4D5 OR2A12 HCN4 OR51A7 OR52K1 DYTN OR51F2 OR4B1 CLCN1 CRISP1 OR52K2 HYDIN OR6Q1 OR4C9P OR11H12 DEFB103A RP11-137P24.5 NBPF6 TBC1D21
KRT33A CIB4 TAS1R2 KRT76 KPRP OR2G3 SCN10A SSX3 NEUROD6 GABRR1 FSHR OR4N5 IMMTP1 MROH2B OR10G9 SLC22A24 NELL1 ABCC12 PGLYRP3 SERPINA13P ZP4 OR52D1 SPATA19 RPTN OR10Z1
CFAP65 OR5A2 PRAMEF27 OR52M1 OR51D1 ITGAD KIR3DP1 GJA10 NLRP13 OR5AS1 LALBA MC3R PRAMEF35P OR5M1 BPIFB6 KRTAP3-3 TRIM42 RP11-37J13.1 OR5M10 CXorf66 HYDIN2 OR4C46 NPVF INTS6P1 HRNR
PRAMEF18 PRAMEF12 OR8K1 HTR3D DEFB107B DEFB119 WDR87 ZAN SORCS3 SPATA31F2P TEX28 OR6X1 SPATA31D3 HCRTR2 TRIM49C OR10G7 VCX3B OR10H2 OR8U1 OR2M3 GPR119 POM121L2 DNAI1 WWP1P1 DRD2
OR4C7P OR6B2 OR2M1P OR1J4 PSG8 OR6P1 OR9G1 LRRC74A SPHKAP NXPE4 OR6N1 KRT28 OR6V1 OR51I2 SPACA5 VN1R6P TAS2R41 GCM2 EI24P4 KRTAP6-3 OR5A1 RP11-344N17.3 OR10J1 OR10G3 BPIFB3
OR2AG1 MUC12 OR5H15 KRT3 GARIN5B DEFB103B OR5L2 FGF6 DRC1 OR2V2 ZNF705CP KCNK18 GOLGA6A FAM24A OR8K3 STRA8 ALDH7A1P1 OR10G8 OR1S2 OR4C3 MROH5 OR51G2 MUC2 OR8I2 GOLGA6C
OR1L1 KRTAP20-2 TMEM132D TRIML1 CT45A1 OR2M2 SSX11P SPATA16 AC004231.7 OR4E2 DSCAM OR5H14 OR2S2 OR56A4 VWA3A OR11G2 OR51S1 XAGE1A KIF2B OR11H2 TRIM77 OR9Q2 OR4C10P MUC17 OR10H5
OR2B3 COL6A5 OLFM3 UBTFL1 DEFB106B CST9L OR2T12 OR14C36 RP11-296E7.1 OR4X1 GPR149 PRAMEF9 OR5D18 OR5K3 TRIM48 MDGA2 OR8H2 PRAMEF28P OR4F4 GOLGA6B OR8J1 CTAGE6 LGALS16 OR10J3 MYH6
